Organism: Homo sapiens
Source: DGIdb

Targets (44):
- CALCA (calcitonin related polypeptide alpha): TTD
- CYP2D6 (cytochrome P450 family 2 subfamily D member 6 (gene/pseudogene)): DTC
- KCNA1 (potassium voltage-gated channel subfamily A member 1): blocker; ChEMBL, TEND, TdgClinicalTrial
- KCNA10 (potassium voltage-gated channel subfamily A member 10): blocker; ChEMBL, GuideToPharmacology
- KCNA2 (potassium voltage-gated channel subfamily A member 2): blocker; ChEMBL
- KCNA3 (potassium voltage-gated channel subfamily A member 3): blocker; ChEMBL
- KCNA4 (potassium voltage-gated channel subfamily A member 4): blocker; ChEMBL
- KCNA5 (potassium voltage-gated channel subfamily A member 5): blocker; ChEMBL, GuideToPharmacology
- KCNA6 (potassium voltage-gated channel subfamily A member 6): blocker; ChEMBL
- KCNA7 (potassium voltage-gated channel subfamily A member 7): blocker; ChEMBL
- KCNB1 (potassium voltage-gated channel subfamily B member 1): blocker; ChEMBL
- KCNB2 (potassium voltage-gated channel subfamily B member 2): blocker; ChEMBL, GuideToPharmacology
- KCNC1 (potassium voltage-gated channel subfamily C member 1): blocker; ChEMBL
- KCNC2 (potassium voltage-gated channel subfamily C member 2): blocker; ChEMBL
- KCNC3 (potassium voltage-gated channel subfamily C member 3): blocker; ChEMBL
- KCNC4 (potassium voltage-gated channel subfamily C member 4): blocker; ChEMBL
- KCND1 (potassium voltage-gated channel subfamily D member 1): blocker; ChEMBL, GuideToPharmacology
- KCND2 (potassium voltage-gated channel subfamily D member 2): blocker; ChEMBL
- KCND3 (potassium voltage-gated channel subfamily D member 3): blocker; ChEMBL
- KCNF1 (potassium voltage-gated channel modifier subfamily F member 1): blocker; ChEMBL
- KCNG1 (potassium voltage-gated channel modifier subfamily G member 1): blocker; ChEMBL
- KCNG2 (potassium voltage-gated channel modifier subfamily G member 2): blocker; ChEMBL
- KCNG3 (potassium voltage-gated channel modifier subfamily G member 3): blocker; ChEMBL
- KCNG4 (potassium voltage-gated channel modifier subfamily G member 4): blocker; ChEMBL
- KCNH1 (potassium voltage-gated channel subfamily H member 1): blocker; ChEMBL
- KCNH2 (potassium voltage-gated channel subfamily H member 2): blocker; ChEMBL
- KCNH3 (potassium voltage-gated channel subfamily H member 3): blocker; ChEMBL
- KCNH4 (potassium voltage-gated channel subfamily H member 4): blocker; ChEMBL
- KCNH5 (potassium voltage-gated channel subfamily H member 5): blocker; ChEMBL
- KCNH6 (potassium voltage-gated channel subfamily H member 6): blocker; ChEMBL
- KCNH7 (potassium voltage-gated channel subfamily H member 7): blocker; ChEMBL
- KCNH8 (potassium voltage-gated channel subfamily H member 8): blocker; ChEMBL
- KCNJ13 (potassium inwardly rectifying channel subfamily J member 13): blocker; GuideToPharmacology
- KCNQ1 (potassium voltage-gated channel subfamily Q member 1): blocker; ChEMBL
- KCNQ2 (potassium voltage-gated channel subfamily Q member 2): blocker; ChEMBL
- KCNQ3 (potassium voltage-gated channel subfamily Q member 3): blocker; ChEMBL
- KCNQ4 (potassium voltage-gated channel subfamily Q member 4): blocker; ChEMBL
- KCNQ5 (potassium voltage-gated channel subfamily Q member 5): blocker; ChEMBL
- KCNS1 (potassium voltage-gated channel modifier subfamily S member 1): blocker; ChEMBL
- KCNS2 (potassium voltage-gated channel modifier subfamily S member 2): blocker; ChEMBL
- KCNS3 (potassium voltage-gated channel modifier subfamily S member 3): blocker; ChEMBL
- KCNV1 (potassium voltage-gated channel modifier subfamily V member 1): blocker; ChEMBL
- KCNV2 (potassium voltage-gated channel modifier subfamily V member 2): blocker; ChEMBL
- SLC22A2 (solute carrier family 22 member 2): PharmGKB

Compound: DALFAMPRIDINE
